DeSanto-Shinawi syndrome
Rattus norvegicus, Rat Genome Database disease ontology annotations

A syndrome that is characterized by global developmental delay apparent in infancy or early childhood and associated with characteristic dysmorphic facial features, such as broad forehead, depressed nasal bridge with bulbous nasal tip, and deep-set eyes and that has material basis in heterozygous mutation in the WAC gene on chromosome 10p11 or deletion at chromosome 10p12-p11.

Identifier: DOID:0081126
Synonyms: DESANTO-SHINAWI SYNDROME DUE TO WAC POINT MUTATION; DESSH; developmental delay, behavioral abnormalities, facial dysmorphism, and ocular abnormalities; Facial dysmorphism-developmental delay-behavioral abnormalities syndrome due to 10p11.21p12.31 microdeletion; Facial dysmorphism-developmental delay-behavioral abnormalities syndrome due to WAC point mutation; WAC-RELATED CONDITION
Parent terms: is a autosomal dominant disease; is a syndrome; is a Muscle Hypotonia; is a Developmental Disabilities; is a Eye Abnormalities; is a Craniofacial Abnormalities
Evidence codes: ISO sequence orthology

Genes annotated directly (1):
- Wac (WW domain containing adaptor with coiled-coil): ISO from OMIM; ISO from ClinVar PMID:23033978
